Cell type: Undefined placental cells
Species: Mus musculus
Database: PanglaoDB
Organ: Placenta
Germ layer: Trophoblast

Other markers (22):
Batf3, Dio3, Dkkl1, Dusp9, Fthl17a, H19, Krt23, Las1l, Ldoc1, Mbnl3, Phlda2, Prl3b1, Prss8, Rhox5, Rhox6, Rhox9, Sct, Serpinb9e, Serpinb9g, Tex19.1, Tfrc, Tpbpa
